# patched ligand maturation

Organism: Drosophila melanogaster
Source: Gene Ontology annotations
Aspect: biological process
Evidence codes: IDA direct assay; IGI genetic interaction; IMP mutant phenotype

The posttranslational modification of members of the Hedgehog family of signaling proteins in order for Hedgehog to exert its biological activity. These modifications include cleavage of its signal sequence, autocatalytic protein cleavage and the attachment of sterol groups.

Genes annotated directly (2):
- disp (dispatched): involved in, IMP PMID:10619433; IMP PMID:11748147; IDA PMID:12372301; IMP PMID:12372301
- rasp (rasp): involved in, IMP PMID:11486055; IMP PMID:11509241; IGI with ptc PMID:11748147; IMP PMID:11748147; 1 more

Identifier: GO:0007225
Synonyms: hh protein processing
Parent terms: is a peptide hormone processing
